Gene list: branched-chain amino acid catabolic process (GO:0009083)
Species: Drosophila melanogaster
Database: FlyEnrichr library GO Biological Process GeneRIF
Set type: genes linked to the term through PubMed papers that mention both

Genes (13):
Ser, Fmr1, WRNexo, mnd, Sirt4, stl, N, JhI-21, elgi, Adh, mir-277, CD98hc, Delta
